Organism: Caenorhabditis elegans
Source: WormBase anatomy annotations

Genes expressed here (9):
- ccpp-1 (Cytosolic carboxypeptidase 1): WBPaper00040278
- daf-19 (RFX-like transcription factor daf-19): WBPaper00037652 | enriched, WBPaper00049001
- enpp-1 (Ectonucleotide pyrophosphatase/phosphodiesterase C27A7.1;NUC domain-containing protein): WBPaper00062669
- mcm-3 (DNA replication licensing factor MCM3): WBPaper00062669
- nphp-2 (ANK_REP_REGION domain-containing protein): WBPaper00040842
- npr-10 (G-protein coupled receptors family 1 profile domain-containing protein): WBPaper00061871
- sid-2 (Systemic RNA interference defective protein 2): WBPaper00062669
- tba-6 (Tubulin alpha chain): WBPaper00036195 | enriched, WBPaper00049001
- tbb-4 (Tubulin beta-4 chain): WBPaper00036195 | enriched, WBPaper00049001

Genes expressed here: enriched, WBPaper00049001 (328):
daf-37 flp-11 F54C9.7 egas-4 dyf-19 nhr-70 gst-37 act-5 clec-164 F15E6.9 flp-22 mks-3 nssp-59 prhg-1 F54B8.4 nssp-67 flp-16 cyp-34A3 twk-2 acc-4 cpx-2 F13H8.6 E02A10.3 T27F6.6 C35A11.3
F28F9.2 egl-18 C24A3.2 K07C11.10 trf-2 gst-28 fipr-1 T02E1.8 pghm-1 egl-3 srw-86 nlp-16 snt-4 H03A11.2 ddn-2 F58F9.4 mec-8 rgef-1 ptp-8 clec-113 T09D3.9 flp-34 dgk-1 rab-3 C03C10.7
nssp-15 Y44A6D.5 F59B8.1 nphp-4 F28H6.7 cwp-3 nhr-45 rom-2 F31F7.2 F49C5.12 daf-5 flp-14 drn-1 gtnt-10 osm-5 K08C9.5 C49F8.1 ergi-1 pals-19 T01G6.1 best-9 pde-3 nlp-48 W05B5.1 bbs-1
W04G3.5 ift-81 tpan-1 ZK380.2 T28B4.2 mihp-1 znf-474 Y17D7B.10 flp-19 C56E10.3 T14G11.1 clec-188 tmem-145 paml-1 clec-194 Y26D4A.5 CC8.3 nrsn-1 dyf-2 flp-17 nlp-43 C08E3.1 peli-1 dop-5 clec-114
famh-161 egas-1 maph-9 R102.1 K04F10.2 npr-44 fipr-7 bre-2 T08G11.3 pgal-1 nssp-24 tbx-2 cpx-1 ZC21.10 ift-139 F01E11.3 talp-3 clec-255 C44F1.1 F49C5.7 Y43F8B.10 str-79 nlp-10 M88.3 asic-2
Y75B8A.33 trx-5 T24A6.7 nhx-8 C56E6.4 aex-3 cyp-33E2 osta-1 cepr-104.3 pacl-1 ric-4 fut-5 nekl-4 fkh-8 nekl-1 casy-1 lov-1 blos-8 ndrr-2 cfi-1 W07G1.1 nlp-57 C44B11.1 nssp-38 C09G1.2
F10E7.9 ptl-1 unc-7 nssp-14 kin-29 pkd-2 fbxa-67 dlk-1 unc-44 clec-179 E02H9.6 Y17G9B.11 F14D7.12 nhr-54 ZK563.2 K02F2.5 paml-2 Y50D4B.1 rgs-1 T04A8.18 glb-28 flp-5 cha-1 F59A6.3 cng-1
F02C12.2 ZC581.9 txt-19 egl-21 elo-9 Y44A6D.6 cwp-5 ttll-11 nssp-71 lgc-20 nssp-81 B0496.11 cutl-15 ccpp-6 F02E11.7 Y54G2A.26 fbxa-100 T02H6.7 nlp-18 T06D8.2 F38B6.8 osta-2 rgs-4 unc-11 del-4
sup-37 srt-6 cil-7 cutl-29 glc-4 nssp-75 H11E01.3 nlf-1 C33A12.4 dyn-1 cla-1 B0303.14 T10B5.4 T04F8.9 cwp-1 C35D10.12 cah-1 F31F4.17 ctdh-1 wdr-60 C18F10.2 nlp-61 dyf-18 ida-1 F57C7.4
mig-39 wdr-31 snt-1 egas-3 C24A3.1 eef-1A.2 nssp-60 ser-5 lec-9 C34F6.10 pugs-4 pde-4 fbxb-69 mfsd-6 cdkl-1 npr-43 nssp-28 npr-27 unc-41 srr-7 C14H10.3 ncs-2 parg-2 tag-180 cgef-1
flp-20 R102.2 Y53G8AL.3 zip-2 T23F2.3 lag-2 clc-31 nlp-1 trf-1 F54G2.1 osm-12 Y41E3.6 F15H10.7 C49G7.12 gem-1 Y38E10A.2 C13F10.6 jnk-1 flp-13 W05H12.1 K08F8.7 C09G1.4 Y97E10C.1 nssp-82 cab-1
ckb-1 swt-4 T04F8.3 unc-54 F26C11.3 F28F9.3 F40F8.12 myrf-1 pmk-1 nlp-51 ins-17 nssp-70 cwp-2 clip-1 klp-6 iglr-3 amt-3 sbt-1 C03H5.6 lec-10 dyf-5 tmem-132 ant-1.1 str-183 F28E10.1
cka-2 nssp-17 nlp-47 F38A1.15 rab-28 C08E3.13 C41G7.7 snt-6 ddn-3 cah-6 sad-1 rimb-1 C05D12.7 tppp-1 ZC487.1 cwp-4 rund-1 T05F1.7 mapk-15 frm-8 elmd-1 che-10 F13B6.3 tat-6 lgc-41
flp-27 irk-1 R02E12.5

Further genes annotated to more specific terms (52):
egl-46, bas-1, egl-2, mab-3, eff-1, mec-6, flp-12, ten-1, hlh-10, bbs-8, mab-20, sto-3, mab-21, che-13, dop-4, ins-2, eat-20, AH6.3, aptf-4, srw-140, flp-18, smp-2, atp-2, bbs-5, hsp-43,
ceh-48, rcan-1, unc-46, pdfr-1, nhr-22, osm-9, eat-4, chn-1, unc-103, kal-1, ceh-13, arl-6, flp-6, ldb-1, unc-18, ces-2, bbs-2, srd-1, che-2, unc-130, twk-9, stam-1, smp-1, nphp-1, gly-2,
arl-13, sop-3

Structure: ray neuron type B
type B neuron in male sensory ray.
Identifier: WBbt:0006973
Parent terms: is a ray neuron
Child terms with annotated genes: R1B (53); R2B (54); R3B (52); R4B (53); R5B (56); R6B (54); R7B (54); R8B (55); R9B (56)
